Molluscum contagiosum virus subtype 1 MC040R (gene: MC040R)
Homo sapiens, Enrichr library Virus-Host PPI P-HIPSTer 2020

Set type: human proteins that interact, or are predicted to interact, with a virus or viral protein
Resource: http://phipster.org/

Genes (20):
- APP (amyloid beta precursor protein)
- ARHGEF4 (Rho guanine nucleotide exchange factor 4)
- BAG3 (BAG cochaperone 3)
- CTNNB1 (catenin beta 1)
- DYNC1H1 (dynein cytoplasmic 1 heavy chain 1)
- EP300 (EP300 lysine acetyltransferase)
- GAS7 (growth arrest specific 7)
- GFER (growth factor, augmenter of liver regeneration)
- GRB2 (growth factor receptor bound protein 2)
- GRK2 (G protein-coupled receptor kinase 2)
- HSPA4 (heat shock protein family A (Hsp70) member 4)
- HSPA5 (heat shock protein family A (Hsp70) member 5)
- NPM1 (nucleophosmin 1)
- PALS1 (protein associated with LIN7 1, MAGUK p55 family member)
- RAD23B (RAD23 nucleotide excision repair protein B)
- SRC (SRC proto-oncogene, non-receptor tyrosine kinase)
- STAT1 (signal transducer and activator of transcription 1)
- STAT3 (signal transducer and activator of transcription 3)
- TRIM28 (tripartite motif containing 28)
- VARS1 (valyl-tRNA synthetase 1)
